PMC7226210 F2
Homo sapiens, Enrichr library PFOCR Pathways 2023

Study: PMC7226210
Set type: genes read from a pathway figure of a published paper
Resource: https://pfocr.wikipathways.org/

Genes (11):
- GRB2 (growth factor receptor bound protein 2)
- PDK1 (pyruvate dehydrogenase kinase 1)
- BRCA1 (BRCA1 DNA repair associated)
- TSC2 (TSC complex subunit 2)
- MTOR (mechanistic target of rapamycin kinase)
- BRCA2 (BRCA2 DNA repair associated)
- PLP2 (proteolipid protein 2)
- PTEN (phosphatase and tensin homolog)
- IRS1 (insulin receptor substrate 1)
- TSC1 (TSC complex subunit 1)
- AR (androgen receptor)
